# Androstenedione

Organism: Homo sapiens
Source: Harmonizome dataset CTD Gene-Chemical Interactions
Set type: chemical
Association: gene-chemical associations by manual literature curation
Measurement: association by literature curation

Genes (27):
- ABCG2 (ATP binding cassette subfamily G member 2 (JR blood group))
- ABCG5 (ATP binding cassette subfamily G member 5)
- ABCG8 (ATP binding cassette subfamily G member 8)
- AKR1C3 (aldo-keto reductase family 1 member C3)
- AR (androgen receptor)
- CREBBP (CREB binding lysine acetyltransferase)
- CYP11A1 (cytochrome P450 family 11 subfamily A member 1)
- CYP17A1 (cytochrome P450 family 17 subfamily A member 1)
- CYP19A1 (cytochrome P450 family 19 subfamily A member 1)
- CYP3A4 (cytochrome P450 family 3 subfamily A member 4)
- DHRS3 (dehydrogenase/reductase 3)
- DHRS7 (dehydrogenase/reductase 7)
- GSTA1 (glutathione S-transferase alpha 1)
- GSTA2 (glutathione S-transferase alpha 2)
- GSTA3 (glutathione S-transferase alpha 3)
- HSD17B12 (hydroxysteroid 17-beta dehydrogenase 12)
- HSD17B2 (hydroxysteroid 17-beta dehydrogenase 2)
- HSD17B3 (hydroxysteroid 17-beta dehydrogenase 3)
- HSD3B1 (hydroxy-delta-5-steroid dehydrogenase, 3 beta- and steroid delta-isomerase 1)
- KLK3 (kallikrein related peptidase 3)
- LHB (luteinizing hormone subunit beta)
- MTOR (mechanistic target of rapamycin kinase)
- NCOA1 (nuclear receptor coactivator 1)
- NCOA2 (nuclear receptor coactivator 2)
- NCOA3 (nuclear receptor coactivator 3)
- NR1I3 (nuclear receptor subfamily 1 group I member 3)
- TNF (tumor necrosis factor)

Link: http://ctdbase.org/detail.go?type=chem&acc=D000735
